# defense response to Gram-negative bacterium (GO:0050829)

Organism: Drosophila melanogaster
Source: FlyEnrichr library GO Biological Process GeneRIF
Set type: genes linked to the term through PubMed papers that mention both

Genes (10):
AttA, CecA1, CecB, DMAP1, Fur1, GILT1, GILT2, GILT3, Rel, Tep4
